Organism: Macaca mulatta
Source: Gene Ontology annotations
Aspect: biological process
Evidence codes: IBA biological aspect of ancestor; IEA electronic annotation; ISS sequence or structural similarity

Genes annotated directly (2):
- LILRB1 (leukocyte immunoglobulin like receptor B1): involved in, ISS
- TIGIT (T cell immunoreceptor with Ig and ITIM domains): involved in, IBA; IEA

Genes annotated directly: involved in, IEA (8):
ARRB2, C1QBP, MEFV, SLAMF1, IRAK3, LILRA5, THBS1, PIBF1

GO term: negative regulation of interleukin-12 production
Any process that stops, prevents, or reduces the frequency, rate, or extent of interleukin-12 production.
Identifier: GO:0032695
Synonyms: down regulation of interleukin-12 production; down-regulation of interleukin-12 production; downregulation of interleukin-12 production; negative regulation of IL-12 production
Parent terms: is a negative regulation of cytokine production; is a regulation of interleukin-12 production
Regulates: negatively regulates interleukin-12 production
